# PMC6637639 F1

Organism: Homo sapiens
Source: Enrichr library PFOCR Pathways 2023
Set type: genes read from a pathway figure of a published paper
Resource: https://pfocr.wikipathways.org/

Genes (77):
- A1BG (alpha-1-B glycoprotein)
- A2M (alpha-2-macroglobulin)
- AARS1 (alanyl-tRNA synthetase 1)
- ADIPOQ (adiponectin, C1Q and collagen domain containing)
- AGT (angiotensinogen)
- AKAP12 (A-kinase anchoring protein 12)
- ALB (albumin)
- ALPL (alkaline phosphatase, biomineralization associated)
- AMBP (alpha-1-microglobulin/bikunin precursor)
- ANXA4 (annexin A4)
- AP1B1 (adaptor related protein complex 1 subunit beta 1)
- APOA1 (apolipoprotein A1)
- APOA2 (apolipoprotein A2)
- APOH (apolipoprotein H)
- BPIFA2 (BPI fold containing family A member 2)
- C4A (complement C4A (Chido/Rodgers blood group))
- C4B (complement C4B (Chido/Rodgers blood group))
- C4BPA (complement component 4 binding protein alpha)
- C5 (complement C5)
- C7 (complement C7)
- CES1 (carboxylesterase 1)
- CES1D
- CFB (complement factor B)
- CFH (complement factor H)
- CFI (complement factor I)
- CLEC3B (C-type lectin domain family 3 member B)
- CLU (clusterin)
- COPA (coat protein complex I subunit alpha)
- CP (ceruloplasmin)
- CRISPLD2 (cysteine rich secretory protein LCCL domain containing 2)
- DIABLO (diablo IAP-binding mitochondrial protein)
- EN1 (engrailed homeobox 1)
- ENPP4 (ectonucleotide pyrophosphatase/phosphodiesterase 4)
- F2 (coagulation factor II, thrombin)
- FBLN1 (fibulin 1)
- FETUB (fetuin B)
- FGA (fibrinogen alpha chain)
- FGB (fibrinogen beta chain)
- FGG (fibrinogen gamma chain)
- FTH1 (ferritin heavy chain 1)
- GC (GC vitamin D binding protein)
- GFPT1 (glutamine--fructose-6-phosphate transaminase 1)
- GFPT2 (glutamine--fructose-6-phosphate transaminase 2)
- GJA1 (gap junction protein alpha 1)
- GSN (gelsolin)
- HPR (haptoglobin-related protein)
- HRG (histidine rich glycoprotein)
- HSPG2 (heparan sulfate proteoglycan 2)
- IGLL1 (immunoglobulin lambda like polypeptide 1)
- IGLL5 (immunoglobulin lambda like polypeptide 5)
- ITIH1 (inter-alpha-trypsin inhibitor heavy chain 1)
- ITIH2 (inter-alpha-trypsin inhibitor heavy chain 2)
- KNG1 (kininogen 1)
- KNG2
- KRT73 (keratin 73)
- MGAM (maltase-glucoamylase)
- NUCB2 (nucleobindin 2)
- PLG (plasminogen)
- POLQ (DNA polymerase theta)
- S100A13 (S100 calcium binding protein A13)
- SERPINA3 (serpin family A member 3)
- SERPINA3C
- SERPINA3K
- SERPINA3M
- SERPINA3N
- SERPINC1 (serpin family C member 1)
- SERPIND1 (serpin family D member 1)
- SERPINF2 (serpin family F member 2)
- SERPING1 (serpin family G member 1)
- TCN1 (transcobalamin 1)
- TF (transferrin)
- TGFBI (transforming growth factor beta induced)
- TPM2 (tropomyosin 2)
- TRF
- TSG101 (tumor susceptibility 101)
- TTR (transthyretin)
- VTN (vitronectin)

Study: PMC6637639
